Gene set: TAP1
Species: Homo sapiens
Database: Harmonizome dataset Pathway Commons Protein-Protein Interactions
Description: transporter 1, ATP-binding cassette, sub-family B (MDR/TAP). The membrane-associated protein encoded by this gene is a member of the superfamily of ATP-binding cassette (ABC) transporters. ABC proteins transport various molecules across extra- and intra-cellular membranes. ABC genes are divided into seven distinct subfamilies (ABC1, MDR/TAP, MRP, ALD, OABP, GCN20, White). This protein is a member of the MDR/TAP subfamily. Members of the MDR/TAP subfamily are involved in multidrug resistance. The protein encoded by this gene is involved in the pumping of degraded cytosolic peptides across the endoplasmic reticulum into the membrane-bound compartment where class I molecules assemble. Mutations in this gene may be associated with ankylosing spondylitis, insulin-dependent diabetes mellitus, and celiac disease. Two transcript variants encoding different isoforms have been found for this gene. [provided by RefSeq, May 2014] (NCBI Entrez Gene Database, 6890)
Link: http://www.ncbi.nlm.nih.gov/gene/6890
Set type: interacting protein
Association: protein-protein associations from low-throughput or high-throughput protein-protein interaction data
Measurement: association by data aggregation

Genes (715):
ABCD3, ABI1, ABR, ACAP2, ACOT11, ACSF2, ACTN4, ADAM10, ADRM1, AGK, AHNAK, AIDA, AKT1S1, ALYREF, ANAPC7, ANKFY1, ANKRD11, ANXA1, ANXA11, ANXA2, ANXA3, ANXA4, ANXA5, ANXA6, ANXA7,
ANXA9, AP1G1, AP1M2, AP1S1, AP2A1, AP2A2, AP2B1, AP2M1, AP3B1, AP3D1, AP3M1, AP3S1, APPL2, ARAF, ARAP1, ARAP3, ARCN1, ARF1, ARF4, ARF6, ARFGEF1, ARFGEF2, ARFRP1, ARHGAP1, ARHGAP17,
ARHGAP18, ARHGAP35, ARHGAP8, ARHGEF1, ARHGEF10L, ARHGEF2, ARHGEF26, ARL1, ARL15, ARL2, ARL5A, ARL6IP1, ARL8A, ARL8B, ASAH1, ASPSCR1, ATG3, ATG5, ATG7, ATM, ATP6V0C, ATP6V0D1, ATP6V1A, ATP6V1B2, ATP6V1C1,
ATP6V1C2, ATP6V1D, ATP6V1E1, ATP6V1G1, ATP6V1H, ATR, B2M, BAIAP2, BAZ1A, BAZ1B, BCAP29, BCAP31, BCCIP, BET1, BIN1, BLOC1S1, BLOC1S2, BLOC1S4, BLOC1S5, BLOC1S6, BNIP1, CAB39, CACYBP, CADPS2, CALM1,
CALR, CANX, CASK, CCDC50, CCND1, CDC23, CDC42, CDC42BPB, CDC42BPG, CDC42SE2, CDC5L, CDIPT, CDK1, CDK11A, CDK4, CDK5, CENPV, CFL1, CHD3, CHD4, CHEK1, CHMP1A, CHMP1B, CHMP2A, CHMP5,
CHMP6, CHP1, CIB1, CISD2, CKAP5, CLASP2, CLCN7, CLN5, CLPB, CLTA, CLTC, CNN2, CNPY3, COG3, COG4, COG5, COMMD3, COPB1, COPB2, COPE, COPG1, COPZ1, CPLX1, CPNE1, CPNE3,
CREB3, CSNK1A1, CSNK1D, CSNK2A2, CTNNB1, CTNND1, CTSA, CUX1, CYC1, DCTN2, DCTN3, DGKK, DGKQ, DIAPH1, DIDO1, DNM1L, DNM2, DNMBP, DOCK1, DOCK5, DOCK6, DOP1B, DST, DTNBP1, DUSP3,
DYNC1H1, DYNC1I2, DYNC1LI1, DYNC1LI2, DYNLL1, DYNLRB1, ECSIT, EGFR, EHD1, EHD4, EIF2B1, EIF2B2, EIF2B3, EIF2B4, EIF2B5, EIF2D, ELMO3, EPB41L2, EPB41L5, EPHA2, EPHB2, EPS8, EPS8L2, EPS8L3, ERBB3,
ERBIN, ERGIC1, ERGIC2, ERGIC3, ERLIN1, ERLIN2, ESR1, EXOC1, EXOC2, EXOC3, EXOC4, EXOC5, EXOC6, EXOC7, EXOC8, EXPH5, FERMT1, FGD3, FGD4, FIG4, FLII, FLNB, FLOT1, FNBP1L, FRMPD3,
GAA, GADD45GIP1, GALC, GAPVD1, GBA1, GBF1, GDI2, GIGYF2, GLYR1, GM2A, GNA11, GNAI1, GNAI2, GNAI3, GNAQ, GNAS, GNB1, GOLGA7, GOLIM4, GOLPH3, GOLPH3L, GOLT1B, GOPC, GOSR1, GOSR2,
GPRC5A, GRB2, GRIPAP1, GRTP1, GSK3B, GTPBP1, HAUS1, HAUS3, HAX1, HCFC1, HGS, HIP1, HIP1R, HLA-A, HLA-B, HLA-C, HLA-E, HLA-F, HLA-G, HOOK1, HOOK2, HSPA1B, HTT, ILK, ILKAP,
IPCEF1, IQGAP1, IQGAP2, IQGAP3, IRF9, IST1, ITPK1, JAK1, KHDRBS1, KIF11, KIF1A, KIF20B, KIF2A, KIF4A, KIF5B, KIFC1, KLC1, KLC2, KLC4, KNTC1, KRTAP4-12, LAMP1, LAMP2, LAMTOR3, LANCL1,
LEMD3, LGMN, LGR5, LIN7C, LMO7, LRBA, LRCH4, LRP10, LSG1, LYN, MAD2L1, MAP1S, MAP2K2, MAP2K3, MAP2K4, MAPK1, MAPK13, MAPK14, MAPK3, MAPK7, MAPK8, MAPK8IP3, MAPKAPK2, MAPKAPK3, MAPRE1,
MARK2, MCAT, MCM2, MDFI, MOB1B, MON2, MOSPD2, MRPL40, MTOR, MUL1, MVB12A, MVP, MYH9, MYO6, MYO7B, MYOF, NAAA, NAGLU, NAPA, NAPG, NCAPG, NCSTN, NEDD1, NEK6, NEK9,
NEU1, NF1, NF2, NIBAN2, NKIRAS2, NRAS, NRBP1, NSF, NSMCE3, NUDC, NUP42, NUP50, NXT1, OSBP, OSBPL10, OSBPL11, OSBPL3, OSBPL8, OXSR1, P4HB, PACSIN2, PCTP, PCYOX1, PDCD4, PDCD6,
PDCD6IP, PDIA2, PDIA3, PDS5A, PDS5B, PDZD8, PGAM5, PHB1, PHB2, PHLDA2, PHLDA3, PICK1, PIK3C2B, PIK3R1, PIK3R4, PIN1, PITPNA, PITPNB, PITPNM1, PKN2, PLA2G4A, PLA2G4B, PLEC, PLEK2, PLEKHA1,
PLEKHA2, PLEKHA5, PLEKHA7, PLEKHF2, PLEKHG3, PLEKHH1, PLIN3, PLS1, PMF1, PPM1A, PPM1B, PPP1CA, PPP1CB, PPP1R7, PPP1R9B, PPP2CA, PPP2R1B, PPP2R2A, PPP4R3A, PPP5C, PPT1, PRAF2, PRKAA1, PRKAB1, PRKAG1,
PRKAR2A, PRKCD, PRKDC, PSAP, PSEN1, PSMB5, PSMB8, PSMB9, PTK2, PTK2B, PTP4A1, PTPN1, PTPN6, PTPN9, RAB10, RAB11B, RAB13, RAB14, RAB17, RAB18, RAB19, RAB1A, RAB1B, RAB20, RAB21,
RAB23, RAB25, RAB2A, RAB33B, RAB35, RAB3GAP1, RAB3GAP2, RAB43, RAB5A, RAB5B, RAB5C, RAB6A, RAB7A, RAB8A, RAB9A, RABAC1, RABEP1, RABL2A, RABL3, RABL6, RAC1, RACGAP1, RACK1, RALA, RALB,
RAN, RANBP1, RANBP17, RANGAP1, RAP1A, RAP1GDS1, RAP2B, RAPGEF4, RASL11A, RB1, RBX1, REPS1, RHEB, RHOA, RHOF, RHOG, RHOT1, RHOT2, RIC8A, RIF1, RIMS1, RIN1, RINT1, RMND1, ROCK1,
RPS6KA1, RPS6KA3, RPS6KA4, RPS6KA5, RRAS, RRAS2, RSF1, RSU1, RTN3, RUFY1, SACM1L, SAR1A, SCAMP1, SCAMP2, SCAMP3, SCAMP4, SCARB2, SCFD1, SCFD2, SCP2, SCYL1, SDF4, SDHA, SEC22B, SEC23A,
SEC31A, SEC61A1, SEC61B, SEC61G, SEL1L, SELENBP1, SEPTIN10, SEPTIN11, SEPTIN14, SEPTIN2, SEPTIN7, SEPTIN8, SEPTIN9, SFT2D2, SFT2D3, SFXN1, SGK3, SH2D3A, SH3BP1, SH3GL2, SH3GLB1, SH3GLB2, SHB, SHD, SIGMAR1,
SKP1, SLC25A33, SLC30A9, SMAD2, SMAD4, SMC1A, SMC2, SMC3, SMC4, SNAP23, SNAP29, SNAPIN, SNF8, SNPH, SNTB2, SNX1, SNX12, SNX13, SNX14, SNX15, SNX17, SNX2, SNX27, SNX3, SNX4,
SNX5, SNX6, SNX7, SNX8, SNX9, SPC25, SPECC1L, SPTBN1, SRSF3, STAG1, STAM, STAMBPL1, STARD10, STARD5, STARD7, STAT1, STAT3, STAT5A, STAT5B, STAT6, STEAP3, STK38, STK39, STOML2, STX12,
STX16, STX17, STX18, STX3, STX4, STX5, STX7, STXBP2, STXBP3, SWAP70, SYK, SYNE2, SYNJ2BP, TAGLN2, TAOK1, TAOK3, TAP2, TAPBP, TBC1D1, TBC1D10B, TBC1D15, TBC1D17, TBC1D4, TBC1D9B, TDP2,
TEC, TELO2, TFRC, TGFBRAP1, THOC5, TJP1, TJP2, TLN1, TLN2, TM9SF1, TMED1, TMED10, TNFAIP8, TNK1, TOM1, TP53BP2, TPX2, TRAPPC3, TRAPPC4, TRAPPC5, TRIM24, TRIM28, TRRAP, TSC1, TSG101,
TTC19, TTI1, TUBGCP2, TXLNA, TXLNG, UBC, UCHL3, UHRF1, ULK3, UNC93B1, URGCP, USE1, USH1C, USO1, USP8, USP9X, VAC14, VAMP3, VAMP7, VAMP8, VAPA, VAPB, VASP, VAV2, VIPAS39,
VPS11, VPS16, VPS18, VPS25, VPS26A, VPS28, VPS29, VPS33A, VPS33B, VPS35, VPS36, VPS37B, VPS39, VPS45, VPS4A, VPS4B, VPS51, VPS52, VRK1, VTA1, VTI1A, WASF2, WASH2P, WASHC2A, WASHC4,
WASHC5, WASL, WDFY1, WDFY3, WLS, XPO4, XPO7, XPOT, YIF1A, YKT6, ZFPL1, ZFYVE1, ZW10, ZWILCH, ZWINT
